Organism: Homo sapiens
Source: Rat Genome Database disease ontology annotations
Evidence codes: EXP inferred from experiment; IAGP association of genotype and phenotype

Genes annotated directly (3):
- COLEC10 (collectin subfamily member 10): EXP from CTD; IAGP from ClinVar; IAGP from OMIM; 1 more
- COLEC11 (collectin subfamily member 11): EXP from CTD PMID:21258343
- MASP1 (MBL associated serine protease 1): EXP from CTD PMID:21258343

Disease: 3MC syndrome 3
A 3MC syndrome that has material basis in a compound heterozygous mutation in the COLEC10 gene on chromosome 8q24.
Identifier: DOID:0060577
Synonyms: 3MC3; COLEC10-RELATED CONDITION; facial clefting syndrome, Gypsy type; Malpuech facial clefting syndrome; Malpuech syndrome
Parent terms: is a 3MC syndrome; is a congenital heart disease; is a Developmental Disabilities
